Relations of Homo sapiens MAP3K10 in curated interaction databases, through Pathway Commons

MAP3K10 interacts with ABL2 (IntAct/BioGRID) [PMID 20936779]; AXL (IntAct/BioGRID) [PMID 32707033]; CDC37 (IntAct/BioGRID) [PMID 32707033]; CDC42 (BioGRID/HPRD) [PMID 9427749]; CEACAM1 (HPRD) [PMID 11850617]; CLTC (BioGRID/HPRD) [PMID 12105200]; CNKSR1 (BIND/HPRD) [PMID 15753034]; COPS2 (BioGRID) [PMID 15062575]; DLG4 (BioGRID/HPRD) [PMID 11152698]; DNM1 (BioGRID) [PMID 9742220]; DNM1L (HPRD) [PMID 9742220]; ERC1 (IntAct/BioGRID) [PMID 32707033]; GARS1 (IntAct/BioGRID) [PMID 21988832]; HGS (BioGRID) [PMID 19019082]; HPCA (BioGRID) [PMID 9427749, 33961781]; HPCAL1 (IntAct/BioGRID) [PMID 32707033]; HSP90AA1 (IntAct/BioGRID) [PMID 32707033]; HSP90AB1 (IntAct/BioGRID) [PMID 32707033]; HTT (BIND/BioGRID/HPRD) [PMID 10801775]; KIF17 (BioGRID) [PMID 9427749]; KIF3A (BioGRID/HPRD) [PMID 9427749]; KIF3B (HPRD) [PMID 9427749]; KIFAP3 (BioGRID/HPRD) [PMID 9427749]; LCOR (IntAct) [PMID 35914814]; MAP2K4 (BioGRID/HPRD) [PMID 9182538].
MAP3K10 interacts with MAP3K21 (IntAct/BioGRID) [PMID 20936779, 32707033]; MAPK1 (BioGRID) [PMID 11278395]; MAPK14 (BioGRID) [PMID 11278395]; MAPK8IP1 (BioGRID/HPRD) [PMID 10490659]; MAPK8IP2 (BioGRID/HPRD) [PMID 10490659]; MAPK9 (BioGRID) [PMID 11278395]; MYO18B (IntAct/BioGRID) [PMID 32707033]; NAP1L4 (IntAct/BioGRID) [PMID 32707033]; NDUFA8 (IntAct/BioGRID) [PMID 32707033]; NEUROD1 (BioGRID) [PMID 12881483]; PHB1 (HPRD) [PMID 9629920]; RAC1 (BioGRID) [PMID 9427749]; RACGAP1 (HPRD) [PMID 9427749]; RIGI (BioGRID) [PMID 32513696]; SFN (IntAct/BioGRID) [PMID 36931259]; SH3RF1 (HPRD) [PMID 14504284]; SMURF1 (BioGRID) [PMID 20804422]; TUBB (HPRD) [PMID 9629920]; USP9X (IntAct/BioGRID) [PMID 32707033]; YWHAB (IntAct/BioGRID) [PMID 36931259]; YWHAE (IntAct/BioGRID/HPRD) [PMID 9427749, 36931259]; YWHAG (IntAct/BioGRID) [PMID 36931259]; YWHAH (IntAct/BioGRID) [PMID 36931259]; YWHAQ (IntAct/BioGRID) [PMID 36931259]; YWHAZ (IntAct/BioGRID) [PMID 36931259].